Organism: Schizosaccharomyces pombe
Source: Gene Ontology annotations
Aspect: molecular function
Evidence codes: EXP inferred from experiment; IBA biological aspect of ancestor; IC inferred by curator; IDA direct assay; IEA electronic annotation; IGI genetic interaction; IMP mutant phenotype; ISO sequence orthology

Genes annotated directly (21):
- tif471: enables, IBA
- tif313: contributes to, IC PMID:15904532; IBA | enables, IEA
- sum3: enables, IMP PMID:10725227
- tif222: enables, IDA PMID:27023709; IBA; IEA
- tif223: enables, IDA PMID:27023709; IBA; IEA
- tif310: enables, IEA; ISO
- tma20 (RNA-binding protein Tma20): enables, IBA
- tif52: enables, IBA
- tif6: enables, IEA
- eif21: enables, IEA; ISO; IBA
- tif1102: enables, IEA
- tif213: enables, IGI with SGD:S000000827 PMID:9079882; IBA; IEA
- tif307: enables, IEA; ISO; IBA
- mti2: enables, EXP PMID:31350787; IEA; IBA
- tif1: enables, IMP PMID:10462529
- mti3: enables, EXP PMID:31350787; IEA; IBA
- tif225: enables, IDA PMID:27023709; IBA; IEA
- gcn3: enables, IDA PMID:27023709; IEA
- tif224: enables, IDA PMID:27023709; IBA
- sce3: enables, ISO
- tma22: enables, IEA

Genes annotated directly: enables, IEA; IBA (8):
- sui1
- sum1
- tif11
- tif211
- tif212
- tif45
- tif452
- tif5

Genes annotated directly: contributes to, IBA | enables, IEA (7):
int6, moe1, tif301, tif302, tif303, tif306, tif308

Complexes and other annotated entities (1):
- Eukaryotic translation initiation factor 2B complex: enables, IDA PMID:26901872

GO term: translation initiation factor activity
Functions in the initiation of ribosome-mediated translation of mRNA into a polypeptide.
Identifier: GO:0003743
Parent terms: is a translation factor activity
